Organism: Danio rerio
Source: FishEnrichr library GO Biological Process GeneRIF
Set type: genes linked to the term through PubMed papers that mention both

Genes (12):
557691, cc2d2a, ehd1b, ehd3, itga8, musk, pcdh15a, rab23, rab5ab, rab8a, wnt11, wnt4

Gene set: Rab protein signal transduction (GO:0032482)
